Organism: Homo sapiens
Source: miEAA, NPInter mature

microRNAs (71):
hsa-miR-103a-2-5p, hsa-miR-105-3p, hsa-miR-107, hsa-miR-1182, hsa-miR-1197, hsa-miR-1208, hsa-miR-1252-5p, hsa-miR-1258, hsa-miR-126-3p, hsa-miR-1264, hsa-miR-1290, hsa-miR-1305, hsa-miR-136-3p, hsa-miR-142-3p, hsa-miR-15b-3p, hsa-miR-193a-3p, hsa-miR-203a-3p, hsa-miR-219a-1-3p, hsa-miR-224-3p, hsa-miR-299-3p, hsa-miR-302a-3p, hsa-miR-3065-3p, hsa-miR-3115, hsa-miR-3123, hsa-miR-3145-3p,
hsa-miR-3148, hsa-miR-3170, hsa-miR-3198, hsa-miR-32-3p, hsa-miR-338-3p, hsa-miR-34a-3p, hsa-miR-374b-3p, hsa-miR-382-3p, hsa-miR-421, hsa-miR-4261, hsa-miR-4272, hsa-miR-4291, hsa-miR-4309, hsa-miR-4310, hsa-miR-4328, hsa-miR-452-3p, hsa-miR-505-3p, hsa-miR-513a-3p, hsa-miR-520g-3p, hsa-miR-520h, hsa-miR-548a-3p, hsa-miR-548b-3p, hsa-miR-548d-3p, hsa-miR-548e-3p, hsa-miR-548f-3p,
hsa-miR-548g-3p, hsa-miR-548m, hsa-miR-548p, hsa-miR-554, hsa-miR-561-3p, hsa-miR-573, hsa-miR-577, hsa-miR-579-3p, hsa-miR-586, hsa-miR-590-3p, hsa-miR-615-3p, hsa-miR-624-3p, hsa-miR-629-3p, hsa-miR-651-5p, hsa-miR-653-5p, hsa-miR-656-3p, hsa-miR-7-1-3p, hsa-miR-7-2-3p, hsa-miR-873-5p, hsa-miR-924, hsa-miR-944

microRNA set: FGG
